VCAN (Homo sapiens): relations recorded in curated interaction databases

VCAN interacts with ADAMTS1 (HPRD) [PMID 11278559]; BCAN (IntAct/BioGRID) [PMID 26186194, 28514442, 33961781]; CCL2 (BioGRID/HPRD) [PMID 11083865]; CCL20 (BioGRID/HPRD) [PMID 11083865]; CCL21 (BioGRID/HPRD) [PMID 11083865]; CCL3 (BioGRID) [PMID 33961781]; CCL5 (BioGRID/HPRD) [PMID 11083865]; CCL8 (BioGRID/HPRD) [PMID 11083865]; CD44 (IntAct/BioGRID/HPRD) [PMID 10950950, 28514442, 33961781]; CRIPTO (BioGRID) [PMID 33961781]; CXCL10 (HPRD) [PMID 11083865]; CXCL12 (BioGRID) [PMID 11083865]; DISC1 (IntAct) [PMID 31413325]; FAM20C (IntAct) [PMID 22582013]; FBLN1 (HPRD) [PMID 10400671]; FBLN2 (BioGRID/HPRD) [PMID 11038354]; FBN1 (BioGRID/HPRD) [PMID 11726670]; GGH (BioGRID) [PMID 33961781]; HAPLN1 (BioGRID/HPRD) [PMID 12888576]; HEATR3 (BioGRID) [PMID 35271311]; HSFX1 (IntAct/BioGRID) [PMID 25036637]; HSFX2 (IntAct/BioGRID) [PMID 25036637]; IL17F (BioGRID) [PMID 33961781]; ITGA4 (HPRD) [PMID 11083865]; ITGB1 (HPRD) [PMID 11805102].
VCAN interacts with LGALS1 (BioGRID) [PMID 33961781]; LGALS7 (BioGRID) [PMID 33961781]; LGALS7B (BioGRID) [PMID 33961781]; LY86 (BioGRID) [PMID 33961781]; MMP9 (IntAct) [PMID 23601700]; MSMB (BioGRID) [PMID 33961781]; NCR3 (BioGRID) [PMID 33961781]; PF4 (BioGRID) [PMID 11083865]; PLA2G2A (HPRD) [PMID 9848887]; PRG2 (BioGRID) [PMID 33961781]; PTPRF (BioGRID) [PMID 21976490]; PYHIN1 (BioGRID) [PMID 28077445]; RAB19 (IntAct/BioGRID) [PMID 32296183]; RACK1 (BioGRID) [PMID 35271311]; RIGI (BioGRID) [PMID 32513696]; SDF2L1 (BioGRID) [PMID 33961781]; SELL (BioGRID) [PMID 10950950]; SELP (BioGRID/HPRD) [PMID 10950950]; SELPLG (HPRD) [PMID 15522894]; SLURP1 (BioGRID) [PMID 33961781]; SMAD4 (BIND) [PMID 15761153]; SNCA (BioGRID) [PMID 36634849]; SPDL1 (BioGRID) [PMID 30258100]; SRGN (IntAct) [PMID 23601700]; SRP9 (BioGRID) [PMID 35271311].
VCAN interacts with ST14 (BioGRID) [PMID 33961781]; TAFA4 (IntAct/BioGRID) [PMID 28514442, 33961781]; TNFAIP6 (BioGRID) [PMID 33961781]; TNR (HPRD) [PMID 9294172]; WDR76 (BioGRID) [PMID 31353912]; XCL1 (HPRD) [PMID 11083865].